Organism: Bos taurus
Source: Gene Ontology annotations
Aspect: cellular component
Evidence codes: ISS sequence or structural similarity

Genes annotated directly (1):
- SERPINA5 (serpin family A member 5): part of, ISS

GO term: protein C inhibitor-thrombin complex
A heterodimeric protein complex that contains protein C inhibitor (SERPINA5) and thrombin (F2); formation of the complex inhibits the serine protease activity of thrombin.
Identifier: GO:0036028
Synonyms: PCI-thrombin complex; plasma serine protease inhibitor-thrombin complex; protein C inhibitor-coagulation factor II complex; protein C inhibitor-F2 complex; serpin A5-thrombin complex; SERPINA5-thrombin complex
Parent terms: is a serine protease inhibitor complex
